# MP:0002672 abnormal pharyngeal arch artery morphology

Organism: Mus musculus
Source: Enrichr library MGI Mammalian Phenotype 2017
Set type: genes associated with a phenotype

Genes (20):
- Nrp1 (neuropilin 1)
- Aldh1a2 (aldehyde dehydrogenase family 1, subfamily A2)
- Foxc1 (forkhead box C1)
- Foxh1 (forkhead box H1)
- Hand2 (heart and neural crest derivatives expressed 2)
- Hdac7 (histone deacetylase 7)
- Ednra (endothelin receptor type A)
- Tbx1 (T-box 1)
- Chd7 (chromodomain helicase DNA binding protein 7)
- Mrtfb (myocardin related transcription factor B)
- Vegfa (vascular endothelial growth factor A)
- Pitx2 (paired-like homeodomain transcription factor 2)
- Vezf1 (vascular endothelial zinc finger 1)
- Edn1 (endothelin 1)
- Pax3 (paired box 3)
- Zmiz1 (zinc finger, MIZ-type containing 1)
- Map3k7 (mitogen-activated protein kinase kinase kinase 7)
- Chrd (chordin)
- Rxra (retinoid X receptor alpha)
- Ccm2 (cerebral cavernous malformation 2)
